Organism: Homo sapiens
Source: Harmonizome dataset DisGeNET Gene-Disease Associations
Set type: disease
Association: gene-disease associations curated from genetic association studies
Measurement: genetic association by data aggregation from genome-wide association and other genetic association studies

Genes (28):
- BCL2A1 (BCL2 related protein A1)
- BLK (BLK proto-oncogene, Src family tyrosine kinase)
- CEL (carboxyl ester lipase)
- SLC19A2 (solute carrier family 19 member 2)
- ABCC8 (ATP binding cassette subfamily C member 8)
- GAD1 (glutamate decarboxylase 1)
- INS (insulin)
- BSCL2 (BSCL2 lipid droplet biogenesis associated, seipin)
- PPARG (peroxisome proliferator activated receptor gamma)
- MC4R (melanocortin 4 receptor)
- G6PC2 (glucose-6-phosphatase catalytic subunit 2)
- PAX4 (paired box 4)
- HNF1B (HNF1 homeobox B)
- GCKR (glucokinase regulator)
- TCF7 (transcription factor 7)
- GATA6 (GATA binding protein 6)
- KCNJ11 (potassium inwardly rectifying channel subfamily J member 11)
- HLA-DRB1 (major histocompatibility complex, class II, DR beta 1)
- LMNA (lamin A/C)
- GLIS3 (GLIS family zinc finger 3)
- INSR (insulin receptor)
- HNF4A (hepatocyte nuclear factor 4 alpha)
- NEUROD1 (neuronal differentiation 1)
- KLF11 (KLF transcription factor 11)
- INS-IGF2 (INS-IGF2 readthrough)
- HNF1A (HNF1 homeobox A)
- PDX1 (pancreatic and duodenal homeobox 1)
- GCK (glucokinase)

Gene list: Monogenic Diabetes
Link: https://www.disgenet.org/browser/0/1/0/C3888631
